GO term: NAD(P)H dehydrogenase (quinone) activity
Species: Xenopus tropicalis
Database: Gene Ontology annotations
Description: Catalysis of the reaction: NAD(P)H + H+ + a quinone = NAD(P)+ + a quinol.
Identifier: GO:0003955
Parent terms: is a oxidoreductase activity, acting on NAD(P)H, quinone or similar compound as acceptor
Child terms with annotated genes: NADPH dehydrogenase (quinone) activity (1); NADH dehydrogenase (quinone) (non-electrogenic) activity (2)
Aspect: molecular function
Evidence codes: IBA biological aspect of ancestor; IEA electronic annotation

Genes annotated directly (1):
- nqo1 (NAD(P)H dehydrogenase, quinone 1): enables, IEA; IBA

Further genes annotated to more specific terms (1):
- rtn4ip1 (reticulon 4 interacting protein 1)
